GO term: L-aspartate catabolic process
Species: Bos taurus
Database: Gene Ontology annotations
Description: The chemical reactions and pathways resulting in the breakdown of L-aspartate.
Identifier: GO:0006533
Synonyms: aspartate breakdown; aspartate catabolism; aspartate degradation
Parent terms: is a aspartate metabolic process; is a amino acid catabolic process; is a dicarboxylic acid catabolic process; is a proteinogenic amino acid catabolic process
Aspect: biological process
Evidence codes: IBA biological aspect of ancestor; IEA electronic annotation

Genes annotated directly (3):
- ASS1 (argininosuccinate synthase 1): involved in, IEA
- GOT1 (glutamic-oxaloacetic transaminase 1): involved in, IEA
- GOT2 (glutamic-oxaloacetic transaminase 2): involved in, IBA
